Bone Marrow Diseases
Homo sapiens, DisGeNET, all sources

UMLS: C0005956
Class: Disease or Syndrome

Score 0.3 or more (3):
NQO2 TINF2 ABCC12

Score below 0.1, mostly text-mined (81):
THBS1, ATF7IP, TNF, APOE, SERPINH1, CSF2, GC, IL2, IL6, IL15, LAMC2, MBP, MYD88, PTPN13, VDR, CXCR4, ADM, AHSG, SLC25A4, SLC25A6, BDNF, BMP4, CD6, CD9, CD38,
CDKN2A, CDKN2D, F2R, F9, GHRH, HIF1A, HLA-C, HLA-DRB1, HLA-G, HPRT1, HRES1, IFNB1, IL2RB, IL10, IL17A, KIR2DS1, KIR3DL2, LEP, LTA, MTR, MTHFR, NBL1, NGF, TNFRSF11B, PDCD1,
PIK3CD, PTGS2, RAB4A, REG1A, RNPEP, SPP1, TAC1, TACR1, CNTN2, TP53, TTR, IL18RAP, NR1I2, SOCS3, CXCL13, TMED2, TPPP, CHP1, SMUG1, IL23A, CHDH, SLC52A2, AMN, TMTC1, NRSN1,
PWAR1, CDAN1, PGP, MICOS10-NBL1, H3P13, H3P19
